Organism: Homo sapiens
Source: Enrichr library DisGeNET
Set type: genes associated with a disease
Resource: https://www.disgenet.org

Genes (32):
ABL1 APC BCR CASR CD34 CFTR CPA1 CSF3R CTRC CXCL8 FERMT3 FLT3 HBB IL1B ITGB2 JAK2 KRAS LPIN2 MEFV MMP9 MVK NLRC4 NLRP3 NRAS OTULIN
PRSS1 PRSS2 RAC2 RUNX1 SALL4 SPINK1 TNFRSF1A

Gene set: Leukocytosis
